Organism: Homo sapiens
Source: GenCC gene-disease validity submissions

Genes (1):
- DRC4 (dynein regulatory complex subunit 4): moderate (autosomal recessive, Ambry Genetics); definitive (autosomal recessive, ClinGen) PMID:12847082 PMID:19043402; strong (autosomal recessive, Labcorp Genetics (formerly Invitae)) PMID:19043402 PMID:26387594; definitive (autosomal recessive, G2P) PMID:26387594; 1 more

Disease: primary ciliary dyskinesia 33
Identifier: MONDO:0014750
